Organism: Homo sapiens
Source: Probes & Drugs

Targets (6):
- ABL1 (ABL proto-oncogene 1, non-receptor tyrosine kinase): biochemical pActivity 5.7
- EGFR (epidermal growth factor receptor): biochemical pActivity 6.48; cellular pActivity 6.6
- PDGFRA (platelet derived growth factor receptor alpha): cellular pActivity 5.0
- PDGFRB (platelet derived growth factor receptor beta): cellular pActivity 5.0
- PRKCA (protein kinase C alpha): biochemical pActivity 5.23
- SRC (SRC proto-oncogene, non-receptor tyrosine kinase): biochemical pActivity 5.28

Compound: PD074207
